Set: Large ribosomal subunit
Species: Homo sapiens
Database: Enrichr library Jensen COMPARTMENTS
Set type: proteins located in a subcellular compartment
Resource: http://compartments.jensenlab.org/

Genes (98):
RPLP1 RSL24D1 RPL6 FXR2 RPL18 RPL30 RPL17 MRPL36 MRPL22 RPL18A RPL36AL MRPL51 MRPL32 RPL3L MRPL43 RPL28 RPL37 RPL26 RPL39L RPL13 NSUN3 MRPL13 MRPL10 MTERF4 MRPL3
RPL15 MRPL16 MRPL15 RPL11 RPL10L MRPL4 RPLP0 MRPL9 MRPL46 MRPL49 MRPL41 MRPL17 RPL24 RPL32 RPLP2 RPL22L1 NSUN4 RPL39 RPL34 RPL27 MRPL14 RPL29 RPL7L1 MTRFR MRPL1
RPL14 SURF6 RPL22 RPL21 RPL10 RPL13A RPL41 RPL35 MRPL55 RPL36 MRPL33 MPV17L2 MRPL19 RPL19 RPL8 RPL26L1 RPL23A MRPL27 RPL36A MRPL47 MRPL52 MRPL58 RPL4 C2orf15 RPL35A
MRPL2 RPL27A MRPL23 ZNF622 RPL3 RPL37A RPL31 COA1 UBA52 RPL38 RPL10A RPL7 RPL9 MRPL42 RPL12 MRPL12 MRPL21 RPL5 MRPL39 MRPL30 MRPL11 RPL23 RPL7A
